# phenyltoloxamine

Organism: Homo sapiens
Source: DrugCentral

Targets (5):
- DRD4 (dopamine receptor D4): pKi 5.56; gpcr
- HRH1 (histamine receptor H1): antagonist; mechanism of action; gpcr
- DRD2 (dopamine receptor D2): pKi 5.56; gpcr
- DRD5 (dopamine receptor D5): pKi 6.38; gpcr
- DRD1 (dopamine receptor D1): pKi 6.46; gpcr
